Organism: Homo sapiens
Source: ChEA3 tissue library, adipose
Content: genes co-expressed with the factor in samples of this tissue

Co-expressed genes (300):
ZC3H8 ZNF891 ZNF791 RPS6KA5 LRP2BP TMEM266 KLHL33 TRMT9B LRRC74B CATSPER2 CDKL5 LRAT MORN3 RP11-10O17.1 KIF6 DNAL1 RSKR PXYLP1 CTD-2521M24.4 ZBTB8A HELB GCNT3 ZNF519 TEX9 TPH1
ZNF321P RPL3L FBXO24 ZNF483 ABCB5 OLA1P3 CA5A CTD-2311M21.2 ANKRD20A19P GSTO2 NBPF9 SLC35E3 TSPAN10 FBXL20 ZNF674 ATXN3 CFAP251 SLC52A1 HTN1 USP8 SPIB ZNF554 ADCY2 HLA-DQA1 ZNF490
XKR4 EPB41L4A SHISA9 ATP6V0A2 ANKRD20A3P ZNF571 SLC27A5 GTF2IP13 ODF2L SH2D3A ZBTB25 CHST12 UTS2B NCBP3 RP11-44M6.3 ZNF765 TMEM105 OPRD1 ZNF431 CTCFL MRPS17P1 ONECUT3 ASB3 KCNJ6 DRC8
AC012454.4 L3MBTL1 FAM47E ZNF470 PSG2 ANKRD36BP2 PHACTR4 HYKK ZNF665 FAM241A ZNF766 ZNF562 SLC44A3-AS1 CCDC125 ZNF585B MAPKAPK5 CFAP92 KCNC4 ZBTB8B MYH7B CEP43 PCDHA10 FRK SVOP RP11-270M14.1
UBN2 FSIP2 SCAND2P MIPOL1 CYP3A5 RPAP2 SEPTIN7P2 FAM228B SPEF2 CCNB3P1 KIR3DX1 ZC3H6 ZNF675 CYB5R5 ARHGEF9 PGM5P2 ARK2C TRIM73 RP5-1063M23.3 ADAMTSL3 UNC80 POU2F1 CLIP1 AL023806.1 RP11-153M7.3
YLPM1 CYP4F8 TTC22 WDPCP ABCC9 RUNX1T1 SPIRE2 PER2 NPAP1 ZNF793 TBC1D32 SLC26A8 KYNU KPNA5 C12orf76 ZNF774 NOS1 SAG KIAA1328 SYP KLRD1 SULT1B1 GOLGA8R DPY19L2P2 ASTN2
ZNF462 RP11-124L9.2 KIAA2012 ZNF506 REL FAM124A NHSL2 OR7D2 ZNF670-ZNF695 TRIM56 ZC3H12D ZKSCAN3 FAR2P1 ATP9B CYSLTR1 GPR83 PRRC2C SACK1F RP11-15G8.1 INTU ZNF620 AC156455.2 CSPG4P12 LRRK1 ZNF200
RASEF SRGAP3 RP11-586D19.1 OPHN1 CACNG8 ATXN7 IYD RP11-849H4.2 ZSCAN30 C17orf75 ABHD12B RBM28 MYT1L C5AR2 TMEM212 NSRP1 BEND2 BLOC1S6 MDM4 KLK10 NEDD4 MCF2L2 LRRC37A3 SFTPB KAT6B
POU2AF1 PCDH15 TAT PABPC1L2A EYA3 ZNF714 ZNF385C WHAMMP3 ATP1A4 ORC4 ADGRF1 TBC1D8B NOPCHAP1 ALOX12P2 GABPB2 GANC RNFT2 DCDC1 PRSS27 C4BPB GYG2P1 WTIP SKINT1L SKA1 ORC6
MAB21L3 CCDC30 C4orf36 ZC3H11D PCDHGA6 ZNF558 MDS2 SLC28A2 HNRNPA1P54 GOLGA6L22 EMP2 ZNF141 MTRFR ABI2 TMEM182 ZNF556 ZNF493 CATSPERG CFAP54 TNR SLFN12L EPC1 SGSM1 EFHC1 RP11-231P20.2
MSX1 AK9 MROH7 SFT2D2 MTCO1P1 ZNF595 CACNA1D MAS1 RP5-1000K24.2 DNAAF4 CA14 PARP15 RP1-296G17.3 GADL1 BAZ2B TMEM45A ZNF713 ICA1L TTC34 RP11-455G16.1 LRIG2 ZNF583 LINC02898 RP11-526A4.1 PDE6A
ZDHHC14 STK33 DFFB GABRB2 GPR82 ST8SIA5 ZNF347 ANKRD36B MPV17L KCNN3 CCDC122 EFCAB11 NAALADL2 CRX RP11-44F14.1 HHLA1 INO80C ZNF492 TMEM239 RBM22P2 HYPK ARHGAP28 AKR1B15 GRIN2B CYB5R4

Transcription factor: ZNF273 (zinc finger protein 273)
